Organism: Homo sapiens
Source: Alliance of Genome Resources disease annotations
Evidence codes: IEA electronic annotation

Associated genes (8):
- DMD (dystrophin): marker via orthology, IEA based on Dmd (Rno)
- ERRFI1 (ERBB receptor feedback inhibitor 1): marker via orthology, IEA based on Errfi1 (Rno)
- MUC3A (mucin 3A, cell surface associated): marker via orthology, IEA based on Muc3a (Rno)
- PMP22 (peripheral myelin protein 22): marker via orthology, IEA based on Pmp22 (Rno)
- SERPINA10 (serpin family A member 10): marker via orthology, IEA based on Serpina10 (Rno)
- SLIT2 (slit guidance ligand 2): marker via orthology, IEA based on Slit2 (Rno)
- SYT13 (synaptotagmin 13): marker via orthology, IEA based on Syt13 (Rno)
- TGFBR2 (transforming growth factor beta receptor 2): marker via orthology, IEA based on Tgfbr2 (Rno)

Disease: small intestine carcinoid neuroendocrine tumor
A neuroendocrine tumor that has material basis in cells of the neuroendocrine system and that is located in the small intestine.
Identifier: DOID:0050925
Parent terms: is a small intestine cancer; is a neuroendocrine tumor
